Organism: Homo sapiens
Source: Probes & Drugs

Targets (6):
- DRD5 (dopamine receptor D5): biochemical pActivity 7.8
- DRD2 (dopamine receptor D2): biochemical pActivity 7.3
- DRD4 (dopamine receptor D4): biochemical pActivity 7.89
- DRD3 (dopamine receptor D3): biochemical pActivity 7.26
- ADRA2C (adrenoceptor alpha 2C): biochemical pActivity 6.32
- DRD1 (dopamine receptor D1): biochemical pActivity 8.21

Compound: dihydrexidine
